Organism: Xenopus tropicalis
Source: Alliance of Genome Resources disease annotations
Evidence codes: IEA electronic annotation

Associated genes (1):
- ttc21b (tetratricopeptide repeat domain 21B): implicated via orthology, IEA based on TTC21B (Hsa)

Disease: nephronophthisis 12
A nephronophthisis that has material basis in homozygous or compound heterozygous mutation in the TTC21B gene on chromosome 2q24.
Identifier: DOID:0111119
Synonyms: NPHP12
Parent terms: is a Joubert syndrome; is a nephronophthisis
